Organism: Mus musculus
Source: CellMarker 2.0
Tissue: Small intestine
Condition: normal

Marker genes (3):
- Igha (immunoglobulin heavy constant alpha): reported as IgA; experiment (PMID 19716372)
- Ptprc (protein tyrosine phosphatase receptor type C): reported as B220; experiment (PMID 19716372)
- Sdc1 (syndecan 1): reported as CD138; experiment (PMID 19716372)

Cell type: IgA lamina propria lymphocyte, Small intestine
Cell Ontology: CL:0000542
Papers: Cloning and expression of murine Ig genes from single B cells. Journal of immunological methods 2009 (PMID 19716372)
